Organism: Mus musculus
Source: miEAA, GO Annotations indirect mature

microRNAs (12):
mmu-miR-136-5p mmu-miR-140-5p mmu-miR-23a-3p mmu-miR-23b-3p mmu-miR-23b-5p mmu-miR-24-3p mmu-miR-27a-3p mmu-miR-27b-3p mmu-miR-324-3p mmu-miR-375-3p mmu-miR-467a-5p mmu-miR-7b-5p

microRNA set: activation of cysteine-type endopeptidase activity involved in apoptotic signaling pathway (GO:0097296)
